Organism: Mus musculus
Source: miEAA, miRTarBase mature

microRNAs (1):
mmu-miR-15a-5p

microRNA set: Itpr1
